Organism: Homo sapiens
Source: Harmonizome dataset GO Molecular Function Annotations 2015
Set type: molecular function

Genes (16):
- CASP8 (caspase 8)
- MYD88 (MYD88 innate immune signal transduction adaptor)
- FEM1B (fem-1 homolog B)
- FADD (Fas associated via death domain)
- DAB2IP (DAB2 interacting protein)
- BID (BH3 interacting domain death agonist)
- PIDD1 (p53-induced death domain protein 1)
- CFLAR (CASP8 and FADD like apoptosis regulator)
- TNFSF15 (TNF superfamily member 15)
- NGF (nerve growth factor)
- RIPK1 (receptor interacting serine/threonine kinase 1)
- FASLG (Fas ligand)
- MADD (MAP kinase activating death domain)
- TMBIM1 (transmembrane BAX inhibitor motif containing 1)
- CASP8AP2 (caspase 8 associated protein 2)
- BEX3 (brain expressed X-linked 3)

Set: death receptor binding
Interacting selectively and non-covalently with any member of the death receptor (DR) family. The DR family falls within the tumor necrosis factor receptor superfamily and is characterized by a cytoplasmic region of ~80 residues termed the death domain (DD). (Gene Ontology, GO_0005123)
Link: http://amigo.geneontology.org/amigo/term/GO:0005123
